Ovarian Papillary Adenocarcinoma
Homo sapiens, Harmonizome dataset DisGeNET Gene-Disease Associations

The presence of a papillary adenocarcinoma of the ovary. (Human Phenotype Ontology, HP_0006774)

Link: https://www.disgenet.org/browser/0/1/0/C4024979
Set type: disease
Association: gene-disease associations curated from genetic association studies
Measurement: genetic association by data aggregation from genome-wide association and other genetic association studies

Genes (7):
- INHBA (inhibin subunit beta A)
- OPCML (opioid binding protein/cell adhesion molecule like)
- PRKN (parkin RBR E3 ubiquitin protein ligase)
- CDH1 (cadherin 1)
- CTNNB1 (catenin beta 1)
- PIK3CA (phosphatidylinositol-4,5-bisphosphate 3-kinase catalytic subunit alpha)
- AKT1 (AKT serine/threonine kinase 1)
